Organism: Homo sapiens
Source: Probes & Drugs

Targets (5):
- KMT2A (lysine methyltransferase 2A): biochemical pActivity 5.0
- L3MBTL1 (L3MBTL histone methyl-lysine binding protein 1): biochemical pActivity 4.55
- MAPK1 (mitogen-activated protein kinase 1): biochemical pActivity 7.05
- MEN1 (menin 1): biochemical pActivity 5.0
- TGR: biochemical pActivity 7.05

Compound: PD233011
